Organism: Caenorhabditis elegans
Source: WormEnrichr library Phenotypes WormBase 2018
Set type: genes associated with a phenotype

Genes (215):
prp-38, cct-4, nekl-2, htz-1, rpl-31, lsy-13, vps-11, trx-1, pri-2, rbm-25, tba-4, dmd-3, atg-7, F56B3.4, Y19D2B.1, ced-1, tsn-1, wrm-1, puf-9, pold-1, use-1, rbm-39, elt-2, Y53G8AR.9, ints-2,
orc-2, xpo-1, vha-6, sap-49, atg-3, lin-41, arf-5, npp-8, atp-3, prp-18, ndub-10, csp-2, mrpl-2, swsn-9, car-1, daf-28, xpd-1, lin-44, mbk-2, eif-3.F, npp-7, kin-19, dcr-1, unc-3, rabx-5,
inpp-1, aqp-1, dnc-1, nhr-25, atp-2, rab-7, nhr-45, vhl-1, phkg-1, F19B6.1, mom-2, nobh-1, bec-1, bli-5, ham-3, rps-11, C15C6.1, ndab-2, F27E5.3, lin-28, tba-2, F14B6.4, cct-6, prp-4, sor-1,
glc-3, lin-14, atg-18, nduf-7, daf-2, nsun-1, arf-1, nob-1, sbp-1, tbx-8, ubc-13, vha-9, F53F4.11, W03C9.5, unc-59, mtrr-1, copg-1, atp-1, lin-17, hbl-1, pst-2, elo-3, ifg-1, bli-1, dpy-21,
end-1, flr-3, flr-4, daf-16, B0511.6, hda-4, T08B1.1, vps-45, elt-6, B0207.6, rars-1, rbm-26, ddx-23, ZK1127.5, nhr-23, alg-1, spn-4, Y51H7C.9, cyd-1, eif-3.B, egl-45, vha-16, epc-1, rps-3, gei-4,
nuo-1, efl-1, tlp-1, dyci-1, ceh-16, gsk-3, sdhb-1, eat-6, lin-42, ndub-2, egl-18, egl-38, bcl-11, rpl-27, lgg-1, orc-4, pigb-1, rotr-1, skr-18, vps-34, nhr-74, rbm-22, ZK355.2, daf-19, rps-8,
mdt-15, sop-2, lrk-1, erm-1, dre-1, dph-2, spd-1, cogc-4, cox-7C, daf-8, par-2, ints-6, rab-5, mop-25.3, inf-1, nhr-17, asg-1, tin-44, rme-6, ndub-8, vps-41, eif-1, elt-3, crml-1, vps-18,
pas-6, T25B9.9, rpl-32, end-3, ceh-18, fax-1, nstp-3, tbx-9, spg-7, vps-39, Y87G2A.1, vig-1, hmg-4, elt-1, bar-1, cyc-1, orc-1, hif-1, mmad-1, mec-7, Y37D8A.19, pas-3, ncbp-1, cyc-2.1, somi-1,
sft-4, vps-16, unc-45, pop-1, rbm-7, skr-2, npp-10, lin-23, mel-46, F57B9.3, madf-3, aptf-1, let-70, daf-11, let-526

Set: transgene expression variant WBPhenotype:0000306
